Organism: Homo sapiens
Source: Enrichr library DisGeNET
Set type: genes associated with a disease
Resource: https://www.disgenet.org

Genes (12):
- KISS1 (KiSS-1 metastasis suppressor)
- SERPINE1 (serpin family E member 1)
- KISS1R (KISS1 receptor)
- TACR3 (tachykinin receptor 3)
- GNRHR (gonadotropin releasing hormone receptor)
- CYP19A1 (cytochrome P450 family 19 subfamily A member 1)
- GHRH (growth hormone releasing hormone)
- CYP17A1 (cytochrome P450 family 17 subfamily A member 1)
- PRL (prolactin)
- CSHL1 (chorionic somatomammotropin hormone like 1)
- GNRH1 (gonadotropin releasing hormone 1)
- NR5A1 (nuclear receptor subfamily 5 group A member 1)

Set: Sheehan Syndrome
